# stress fiber

Organism: Homo sapiens
Source: miEAA, miRPathDB GO Cellular component mature

microRNAs (7):
hsa-miR-133b, hsa-miR-5581-3p, hsa-miR-221-3p, hsa-miR-133a-5p, hsa-miR-133a-3p, hsa-miR-1-3p, hsa-miR-23a-3p
